Mixed Salivary Gland Tumor
Homo sapiens, Harmonizome dataset DisGeNET Gene-Disease Associations

Link: https://www.disgenet.org/browser/0/1/0/C0026277
Set type: disease
Association: gene-disease associations curated from genetic association studies
Measurement: genetic association by data aggregation from genome-wide association and other genetic association studies

Genes (173):
MGMT, NFIB, NQO1, SLC2A1, FGFR1, S100B, VIM, TYK2, PHF1, TBX5, LRPAP1, MOS, IL33, CCNA2, GUCA2A, CD24, AR, NFE2L2, MLH1, POU1F1, DEFA1B, FSD1, EIF4E, NTRK3, GDF5,
ING1, PIK3CA, HMGA1, GLI2, ALK, AXIN2, DEFB4B, STS, IL6, ANXA2, NOS1, ACKR3, PRKD1, HOXB9, TFE3, CDKN2A, SMAD4, PDGFRA, KRT13, CXCL12, TRIM27, FGFR2, BIRC2, GADL1, LEF1,
HMSD, DEFA4, PTGS2, MYBL1, ERBB2, SRC, DEFB4A, RHBDF2, KIT, RASSF1, CRTC3, CHCHD7, MT-CO2, CD274, STAT3, S100A1, KRAS, AZIN2, BAX, MYB, CDK4, BCR, CRTC1, FPR2, RUNX3,
BRCA1, TGFA, ALCAM, TNXB, NTRK1, ANO1, WIF1, B3GAT1, BUB1, FLT1, DEFB103A, MMP9, PPP1R2C, BSND, SLC20A1, TGFB1, BIRC3, PLAG1, CA2, LEP, GABPA, AXIN1, TIMP2, CXCR4, BRAF,
TP53, LIFR, NCOR1, LUM, HMGA2, HRAS, FSCN1, FASN, BCL2, XYLT2, CD44, BMP6, CASP8, KEAP1, HSPB2, DEFB103B, VEGFA, PRDX1, CCND1, CNMD, GLI1, EGF, PLAGL2, FBXW11, BGLAP,
HPGDS, ETV6, DEFB1, ARHGAP24, HSPB3, BAD, HPRT1, JAK2, DAPK1, XYLT1, XIAP, DDIT3, INTS1, GFAP, WNT1, MAML2, PTEN, EGFR, IGF1, CASP3, SLC25A20, NCOA1, DEFA1, CENPF, SOX2,
CDH1, APEX1, SOX10, TERT, CTNNB1, MDM2, TPM3, IL10, TP73, PCNA, BMP2, NOS2, KDR, HIF1A, CDH11, APC, BMP7, ALDH3A1, PDGFA, MMP2, HSPB1, MSH2, SLC5A5
